Transcription factor: ZNF816 (zinc finger protein 816)
Species: Homo sapiens
Database: ChEA3 tissue library, adipose
Content: genes co-expressed with the factor in samples of this tissue

Co-expressed genes (300):
PRPF18, SLC30A5, ALG10, EIF2AK3, ZFP90, HSPA14, EXO5, C3orf38, ZNF57, OBI1, OR2C3, ZNF550, RP11-495P10.10, ZNF137P, MRPS31P4, RP11-27I1.4, ZNF256, SYNJ2BP-COX16, FAM91A1, RP11-453E17.3, REP15, SEC22B, FBXL13, DUSP19, UBXN8,
MALRD1, PPP1R2, PTCHD3P1, RNF2, BBOF1, RPSAP41, SCAMP1, PRIM2, UCHL3, LINC03124, TMEM260, ZNF267, RP11-111F5.5, EAF1, RP11-15H20.8, ALX3, RP11-65B7.2, SRP54-AS1, CASP8AP2, AC243587.1, HMGN2P5, RP11-50E11.2, YTHDF3, AC092835.2, LRRC7,
KIZ, RPL23AP64, FUT4, BMS1P7, TPTE2P5, PARG, RPL23AP53, MIPEPP3, TMF1, ARK2N, BMS1P4, AC004381.8, LRRC37A6P, RP11-145E5.5, GOLM2, ARMH4, ATE1OSP, SMURF2P1, PFN1P6, DUXAP8, BMS1, HDX, RP11-815J4.6, VMA12, SNX18P26,
IFT70A, RNY4P13, ST3GAL1P1, CTD-2547E10.6, RP4-614O4.11, CCDC192, RP11-23J9.7, STRIP1, RP11-848P1.9, MED6, RP11-343C2.9, AC010547.9, CSPG4P5, RP11-55J15.2, RP11-369J21.13, GPR61, OR7E12P, INHCAP, AC093724.2, AC005779.2, ANKRD18EP, SPTLC1P1, RRN3P2, RP11-382B18.5, BMS1P22,
ERLEC1P1, HMGB1P35, SVIL2P, DDN, MS4A15, AC023908.1, CTD-2313N18.7, CCDC181, H3P4, GPN1, RP11-307N16.6, ANKRD18CP, ENPP7P4, GLUD1P3, IFT70B, RP11-508N22.9, RP11-77K12.5, CEP164P1, PFN1P4, WASHC2FP, RP11-43F13.1, GLUD1P2, AC009120.3, RP11-848G14.2, RFPL1,
ACMSD, ANTXRLP1, CH17-270A2.2, XX-FW81066F1.2, CDH9, CDX1, RPL7P42, RP11-553K23.2, HSFY2, LINC00674, PGBD4P3, PFN1P3, RP11-23J9.6, WASHC2EP, AC016582.2, ZNF705EP, ZRANB1, CTXN2, CTD-2285G11.1, PRSS51, RP11-15B24.3, RP11-84A14.6, BP-2171C21.2, RP11-403I13.4, GRM5,
UGT2B17, ZNF705A, TRGV1, CCL27, SPINK7, FAM91A3P, RP3-465N24.5, ACSM4, C3orf85, LGALS9DP, DEFB109B, SMIM2, AKR1C8, RP11-303G3.6, ALPI, MICE, RP11-119J18.1, LCT, RP11-505K9.4, PPP1R2P1, GPR79P, RP1-37E16.12, RP11-404P21.9, HNRNPA1P7, OR8T1P,
RP11-123K3.4, RP5-937E21.8, AGAP13P, DPPA2P4, MRPL35P3, CTD-2331H12.8, PDE4DIPP4, CPLX3, RP11-343C2.7, CEACAM20, CTC-295J13.3, ANKRD62P1, SIGLEC22P, RP11-403I13.9, SI, TDH, RP11-113C12.4, CTD-2666L21.1, NFATC3, AC007389.1, RP11-586K12.13, RPS21P4, CYP4A26P, ZNF718, RP11-6B6.3,
GLUD1P6, AP005242.1, RP11-885B4.2, RP11-697N18.3, RP11-613H2.1, HCG22, MISFA, RP11-74C1.2, FAM25A, BRINP3, SLC39A12, RP11-402G3.3, CLVS2, PARP4P3, AF001550.9, IFITM4P, DEFB109A, KCNJ4, RP11-330M2.4, RPS10P14, UBE2L2, CLCA4, NBPF5P, ZCCHC12, PPIEL,
RP11-672F9.1, RP11-1223D19.2, RP11-262H14.11, CHRM1, RIOX1, CCDC196, RP11-403F21.4, SMIM10L2B, KCNK4, OR52H2P, UBE2Q2P6, RP11-425L10.1, DASS-23B5.1, MBL1P, KDM8, OR2A4, CD99P1, AP002884.2, CALML3, RP11-157L3.6, ZNF883, KRTAP5-2, CYP4A27P, RP11-433C9.3, AC144568.4,
HMGN2P27, RP13-210D15.9, TMEM238L, RP11-741G21.1, CR848007.2, MRPL42P4, ENPP7P3, XXBAC-BPG181B23.6, ENPP7P1, CTD-2207L17.1, RNASE7, RP11-467J12.4, RAB40AL, TRGV2, SUGT1P3, EEF1DP2, RP11-1223D19.1, FAM3D, TMEM231, TRIM26BP, ALPP, ANKFN1, FAM86FP, AC007272.3, RP11-96L14.7,
APOA4, RP11-213G2.1, TSTD3P, RP11-407P15.1, RP11-392E22.5, FTCDNL1, AC000095.12, RP11-64D22.5, GJA9, PTP4A1P6, SERTM2, FSTL5, ARSLP1, RP11-119D9.4, CA7, CTNNA2, CALHM6, COX7BP2, CIMIP6, CDYL2, TRGV3, LA16C-60H5.7, LY6D, SPDYE18, RP11-402G3.5
